Organism: Homo sapiens
Source: Harmonizome dataset CTD Gene-Disease Associations
Set type: disease
Association: gene-disease associations by manual literature curation
Measurement: association by literature curation

Genes (107):
- GH1 (growth hormone 1)
- CDKN1B (cyclin dependent kinase inhibitor 1B)
- DRD2 (dopamine receptor D2)
- PRL (prolactin)
- AGTR1 (angiotensin II receptor type 1)
- IGF1 (insulin like growth factor 1)
- FSHB (follicle stimulating hormone subunit beta)
- IGF2 (insulin like growth factor 2)
- PGR (progesterone receptor)
- ESR1 (estrogen receptor 1)
- CYP3A4 (cytochrome P450 family 3 subfamily A member 4)
- ESR2 (estrogen receptor 2)
- LHB (luteinizing hormone subunit beta)
- NRIP1 (nuclear receptor interacting protein 1)
- DHRS3 (dehydrogenase/reductase 3)
- VEGFA (vascular endothelial growth factor A)
- BMP7 (bone morphogenetic protein 7)
- RBM24 (RNA binding motif protein 24)
- IGF1R (insulin like growth factor 1 receptor)
- CTNNB1 (catenin beta 1)
- TP53 (tumor protein p53)
- IGFBP3 (insulin like growth factor binding protein 3)
- SIAH2 (siah E3 ubiquitin protein ligase 2)
- OLFM1 (olfactomedin 1)
- INHBA (inhibin subunit beta A)
- TSC22D1 (TSC22 domain family member 1)
- PRLR (prolactin receptor)
- INHA (inhibin subunit alpha)
- TGFB1 (transforming growth factor beta 1)
- STAR (steroidogenic acute regulatory protein)
- CAPN9 (calpain 9)
- GAS1 (growth arrest specific 1)
- HDAC2 (histone deacetylase 2)
- TH (tyrosine hydroxylase)
- MAPK1 (mitogen-activated protein kinase 1)
- GREB1 (growth regulating estrogen receptor binding 1)
- APEX1 (apurinic/apyrimidinic endodeoxyribonuclease 1)
- WARS1 (tryptophanyl-tRNA synthetase 1)
- CCND1 (cyclin D1)
- TGFA (transforming growth factor alpha)
- BDNF (brain derived neurotrophic factor)
- CSHL1 (chorionic somatomammotropin hormone like 1)
- FAM110C (family with sequence similarity 110 member C)
- FHL2 (four and a half LIM domains 2)
- TFF1 (trefoil factor 1)
- WNT5A (Wnt family member 5A)
- EGR3 (early growth response 3)
- WNT4 (Wnt family member 4)
- GSTM3 (glutathione S-transferase mu 3)
- FOS (Fos proto-oncogene, AP-1 transcription factor subunit)
- FAM110B (family with sequence similarity 110 member B)
- EFNA1 (ephrin A1)
- ABCB1 (ATP binding cassette subfamily B member 1)
- MAP3K1 (mitogen-activated protein kinase kinase kinase 1)
- SELENBP1 (selenium binding protein 1)
- SOX9 (SRY-box transcription factor 9)
- C1S (complement C1s)
- ANO1 (anoctamin 1)
- DEPTOR (DEP domain containing MTOR interacting protein)
- IGFBP4 (insulin like growth factor binding protein 4)
- CEBPA (CCAAT enhancer binding protein alpha)
- CCNB1 (cyclin B1)
- COMT (catechol-O-methyltransferase)
- DNMT3A (DNA methyltransferase 3 alpha)
- RB1 (RB transcriptional corepressor 1)
- CD24 (CD24 molecule)
- MAPK3 (mitogen-activated protein kinase 3)
- MBD2 (methyl-CpG binding domain protein 2)
- CYCS (cytochrome c, somatic)
- PCNA (proliferating cell nuclear antigen)
- BMP5 (bone morphogenetic protein 5)
- IL6 (interleukin 6)
- ANXA3 (annexin A3)
- AR (androgen receptor)
- CYP11A1 (cytochrome P450 family 11 subfamily A member 1)
- ENC1 (ectodermal-neural cortex 1)
- PPP1R2 (protein phosphatase 1 regulatory inhibitor subunit 2)
- BTG1 (BTG anti-proliferation factor 1)
- FGF2 (fibroblast growth factor 2)
- FAM107A (family with sequence similarity 107 member A)
- NOS2 (nitric oxide synthase 2)
- BAX (BCL2 associated X, apoptosis regulator)
- AURKA (aurora kinase A)
- HSPE1 (heat shock protein family E (Hsp10) member 1)
- CDH2 (cadherin 2)
- ATXN3 (ataxin 3)
- CDKN1C (cyclin dependent kinase inhibitor 1C)
- ABCG2 (ATP binding cassette subfamily G member 2 (JR blood group))
- RRS1 (regulator of ribosome synthesis 1)
- GLB1 (galactosidase beta 1)
- LPL (lipoprotein lipase)
- HSPB1 (heat shock protein family B (small) member 1)
- BLNK (B cell linker)
- SHBG (sex hormone binding globulin)
- EGFR (epidermal growth factor receptor)
- SQLE (squalene epoxidase)
- ADCY7 (adenylate cyclase 7)
- ADORA1 (adenosine A1 receptor)
- FBLN2 (fibulin 2)
- SKAP2 (src kinase associated phosphoprotein 2)
- CYP17A1 (cytochrome P450 family 17 subfamily A member 1)
- PDGFA (platelet derived growth factor subunit A)
- TNF (tumor necrosis factor)
- GDF10 (growth differentiation factor 10)
- GLI1 (GLI family zinc finger 1)
- ST3GAL1 (ST3 beta-galactoside alpha-2,3-sialyltransferase 1)
- CASP2 (caspase 2)

Gene list: Pituitary Neoplasms
Link: http://ctdbase.org/detail.go?type=disease&acc=MESH:D010911
